Organism: Xenopus laevis
Source: Gene Ontology annotations
Aspect: biological process
Evidence codes: IEA electronic annotation

Genes annotated directly (2):
- app.S (amyloid beta precursor protein S homeolog): acts upstream of or within, IEA
- app.L (amyloid beta precursor protein L homeolog): acts upstream of or within, IEA

Further genes annotated to more specific terms (1):
foxb1.S

GO term: learning or memory
The acquisition and processing of information and/or the storage and retrieval of this information over time.
Identifier: GO:0007611
Parent terms: is a behavior; is a cognition
Child terms with annotated genes: learning (2)
